Transcription factor: ZNF180 (zinc finger protein 180)
Species: Homo sapiens
Database: ChEA3 tissue library, other lower GI
Content: genes co-expressed with the factor in samples of this tissue

Co-expressed genes (300):
RCHY1, ZNF17, GABPA, TAS2R20, FAM76B, RBM26, SMARCAD1, ELMOD2, ZNF354C, TRAPPC13, FBXO3, DNA2, EFCAB7, MIER3, GNPDA2, DCLRE1A, LRRC40, ZNF441, ZNF112, ZDHHC17, ZBTB33, ETAA1, CASD1, TAF5, DNAJB14,
DCAF17, ZBTB41, ZNF654, TIGD7, ZNF24, PAXBP1, SLC25A40, PTAR1, ZNF181, MANEA, FAR1, CCNJ, BCLAF1, NEDD1, MBTD1, AC008914.1, SLC25A46, ZNF92, HECTD2, YTHDC2, G2E3, PRPF39, SLC25A36, ALG6, ZNF300,
CPSF6, CMTR2, TAS2R14, ZFP1, LEMD3, POT1, MFSD8, APPL1, TAF1A, FBXO11, DCUN1D1, MIS12, ZBTB26, CGGBP1, UBA6, AGL, PDIK1L, RNF138, HAUS6, ALG10B, EPM2AIP1, RBAK, XPO1, NXT2, ZNF12,
ZDHHC20, ZNF184, ZNF770, SMIM13, CHIC1, ORC2, ZFAND4, BIRC2, CTD-2561J22.2, UBA5, INTS6L, LTN1, KLHL28, GPBP1, ABCA11P, ZBTB44, ZNF624, CBR4, ZNF107, RMP64, ATG4C, ZBTB6, INTS2, TLCD4-RWDD3, DCUN1D4,
LIN9, GEN1, AGPS, ZNF700, RPE, GXYLT1, UBE3A, ASF1A, TIA1, TTC14, ZNF33A, RCOR3, RP11-526D8.11, CEP85L, MTX3, NFYB, ZNF887P, CNOT7, ZNF443, PNRC2, SOCS4, TMEM65, CUL5, CCNC, TRUB1,
TRMT1L, PPM1A, TMEM168, RNF139, PDE6C, CNOT6, DCK, RBM27, MARCHF7, SMC6, CARNMT1, TASOR, NHLRC2, ATF2, IMPACT, SMARCA5, SAMTOR, ZNF117, ZNF780B, FMR1, TMEM106B, ZNF197, STXBP3, SNX14, MIB1,
GPR180, GTF2A1, SLC10A5, SCRN3, HCFC2, RP11-835E18.4, ZNRF2, DZIP3, UBA3, HNRNPU, SLC25A24, RPRD1A, FNBP1L, POLI, SLC30A9, CCDC82, ZHX1, HNRNPLL, RWDD4, ZNF510, MFAP3, CPNE3, G3BP1, FGFR1OP2, TRAPPC6B,
NUDT21, SFPQ, ELOCP19, MYSM1, ODR4, THAP12, MAP3K2, CEPT1, TRIM23, RANBP6, SLC35A5, DDHD2, BMI1, FAM8A1, GTF2H2C_2, ZNF326, SMAD4, CHML, RCBTB2, CRYZP1, CAPN7, HLTF, YOD1, THOC1, SUV39H2,
ZNF420, TMEM167A, BBS10, TRNT1, CHUK, CTD-2062F14.2, NAA30, WDR36, TUBE1, EXOC5, USP33, ZMYM1, MSL2, DDX6, TMX3, SRSF10, ZNF572, MBLAC2, CTD-2623N2.3, CBFB, RB1, NUP54, SCOC, CRBN, BRWD3,
ZBTB11, CARF, AACSP1, TADA1, PPP4R3B, ARHGAP42, MINDY3, ZNF182, FPGT, ZBTB1, ZFP2, NUFIP2, DPY19L4, CLK4, PCMTD1, LIG4, ZNF195, ZNF260, KLHL7, STAM2, PAN3, PKN2, ERI2, TMEM123, ZRANB2,
TMTC3, USP1, PRDM10, HS2ST1, PAX6, TENT2, TOP2B, BNIP2, ZNF721, SHLD2, EED, FAM13B, SYNCRIP, IPO7, RP3-468K18.6, ABHD13, ZNF146, TMEM184C, PLEKHF2, RBM41, PTBP2, MIER1, RBM45, IFT80, ZFP69,
FRS2, ERI1, FUBP1, MICU2, SMAD5, TWF1, RASA2, RBBP9, ZNF25, PRPF40A, YES1, ZFYVE16, IGIP, ZDHHC21, RPS6KB1, SNX13, VPS54, BORA, FBXL3, AEBP2, SIRT1, C2CD5, ERGIC2, BROX, CCNT2
